Organism: Homo sapiens
Source: GTRD 20.06 (part 2 of 6)
Method: at least one ChIP-seq meta-cluster of the factor in the promoter, -1000 to +100 bp from the transcription start site

Bound genes, continued:
CD5L, STT3A, TYW2, PNRC2, ZMYND15, ZNF384, SELENOOLP, MT-ND4, C19orf44, RNY3P7, TRIM6, RBMX2, ENSG00000229303, NDUFAF8, MROCKI, PTPRH, CLK2, AL132712.1, KRT18P57, ZNF544, PPFIA1P1, NAT10, RASSF4, CORO6, RNU6ATAC,
LINC01482, ENSG00000260887, CYFIP1, VARS2, SLC26A2, DPH1, CMPK1, HLCS, CNPPD1, LOC124900561, ENSG00000279065, FGFR2, KCNMB4, RRM1, SELENOT, ENSG00000248347, SPG11, ATP9B, LOC124900637, RGS4, PCSK4, ENSG00000224537, SCML2, SNRPGP18, SNORD114-1,
ENSG00000187695, NGDN, RPL23AP10, LMF1, RPS15AP6, CYB561D2, PTGES3, ENSG00000224167, MIR3691, LOC100420765, ZDHHC18, LOC105375638, ENSG00000267314, NFIA, NPSR1-AS1, TTC21A, AL445309.1, RNU7-74P, ADAMTS6, PHLDA1, LINC02901, ENSG00000223867, NUDT5, TUT7, AC092979.1,
TIPE1, PIGB, VSTM5, PCDHB9, DPAGT1, ZNF3, EZH2, FGFR1OP2, TRAV6, MEAF6, MTCL1, HEPH, NEO1, CDK5RAP2, RANBP3-DT, TRIM2, AL731563.2, BCAS1, TMEM86A, CCDC146-AS1, GORAB-AS1, ZC3H13, GORASP1, ENSG00000223635, AC091231.1,
AC011524.2, MAPK7, ENSG00000231351, TMOD3, ENSG00000260101, ZNF587, MARK3, ANKZF1, TRAF1, TACC1, ENSG00000233996, H2AX, TNKS2, ENSG00000259285, SCP2, PDZD7, PDHA1, UFSP2, RNA5SP90, ZSCAN32, BEND4, RNU6-502P, SFXN5, LOC124900434, ELOVL2-AS1,
RNU1-17P, STXBP3, ENSG00000188831, HMG20A, PNPLA8, TNRC18, CBX3, AC069185.1, ETFA, AC093911.1, PGAP3, SDHA, EMX1, ENSG00000273961, CUL2, GAMT, HMGN1, UNC13B, SNORA78, ENSG00000267383, LINC02035, TRIR, ENSG00000270136, GRB14, ZNF768,
YJU2B, DCAF11, TMEM238, RPL6P27, SRRD, APOLTP, NCBP2L, BACH1-IT1, TENT5B, UBA1, PRPF8, KPNA6, PRRC2A, ABI2, SV2C, ZNF582, AL353622.2, ENSG00000280671, IDS, USP35, GCNT2, ZSCAN23, AC087392.5, ENSG00000225808, CASC3,
RNU4-48P, ZFHX4, VPS25, FAM21EP, CCDC85B, DCN, ZNF75A, TNFAIP8, ATF7-NPFF, SNORA6, AC104984.2, RNA5SP404, UCHL5, ENSG00000231700, TMEM128, TCF19, ENSG00000225173, CYP51A1, TTLL11, CCNB1IP1, FAM168B, ENSG00000182621, AP1S1, ANKRD17, ACAT1,
SBF2, ZNF767P, NARF, LYPD6, AJ003147.1, PIK3CDP1, DDX11, DPPA3P7, OSBPL9, ARHGEF12, ARPC5, LUC7L, HMCN1, APP, RBM42, ENSG00000235733, IFT80, CAPN13, ALG9, STYXL2, SNORD13, WDR19, AL136307.1, AP003031.1, MYCBP2,
PIAS1, PYCR3, LINC00974, RPS6, AC090365.1, ENTREP1, ENSG00000250853, TSHR, IL33, APOO, STK11, RBM14-RBM4, CCSER2, LTF, SKP2, XKR6, PRPS2, PYCR2, SNORA75, PGM3, SERPINB1, ADAMTS9, PEX16, PRDM11, RALGAPB,
CDC42EP3, C17orf67, CNTNAP5-DT, CD2AP, STIP1, P3R3URF-PIK3R3, AL133520.1, MAGEH1, TENT5D, CLPX, FOSL2, GPR27, RSBN1, TBC1D8, DNAJC8, RPUSD4, RPL7L1P8, ARHGAP8, LINC00454, GTF2H2C, DEPDC5, PSMD13, ENSG00000258465, AP003419.3, LOC105370947,
IFNA1, DNAJC17, FAM161A, MMS22L, HNRNPA2B1, MT-TT, ZBED11, EVL, ALKBH4, SUDS3, AL161782.1, C22orf39, SAXO1, CISD2, PDC, MIR30A, ARHGAP1, RN7SL4P, ENSG00000260747, LINC01559, EWSR1P2, CLPB, GPR146, MIGA1, CASP8,
H1-4, PIP5K1B, AP002856.2, TAGLN, RPS2P46, MACC1, PLOD2, RNU6-1141P, ZC3H15, NSD3, ENSG00000235993, ENSG00000257803, ENSG00000277672, AL160313.1, FMO4, UFSP1, NDUFAF7, LINC01910, ENSG00000280294, ENSG00000227540, AC005280.1, AC084809.1, ENSG00000237439, CRELD1, GOPC,
RBM8A, CXCL9, ENSG00000254791, CUZD1, LOC100505774, USF1, MYL12A, RPL24P8, ZNF217, OR2J3, ADGRE2, LSM10, CALCOCO1, TRIQK, ENSG00000253917, ARHGEF11, RPLP2, LINC01278, ENSG00000231988, UBA5, SCOC, LAMA5, BOD1, MFSD8, ENSG00000230593,
TRMT1L, PHKG2, ENSG00000272192, SPTLC1P1, TRIML1, PLCB4, PPCS, OCIAD1-AS1, ABCA15P, TBCEL, ENSG00000260828, AL133260.2, POLN, MCUR1, DUSP11, RPA2, PSMA1, ATP6V1C2, ENSG00000254547, TOMM7, BACH2, HTR2B, MIR4779, PDCD6IPP2, RPL36P11,
ENSG00000279613, LGI4, USP39, SLC25A12, ATP5F1A, NFS1, RNASEH2C, NSMCE1-DT, ARV1, TTC36-AS1, DCAF8-DT, GPER1, MBD6, NWD1, RPS17P2, MRPL35P2, WDR4, ANKRD37, CAPZA2, F8, ENSG00000225039, AC008601.1, ENSG00000261459, ENSG00000242262, CTSS,
OPA3, EPN1, AL451042.1, CLIP4, ZNF37A, KCTD21-AS1, MS4A6E, ENSG00000280987, AC124283.1, HAVCR2, MT-ND3, NUP155, AC010883.1, KRT18P67, IGDCC4, ACSM4, CALHM4, ENTPD5, ALDH18A1, PFDN6, VN1R51P, AC010768.2, ENSG00000256948, AC090503.2, CDC20,
BCL2L2-PABPN1, DEDD, ZNF318, E2F8, MEGF9, CPOX, KIF21B, RBM20, DARS1-AS1, FBXL19, LINC00639, CPNE7, MIR194-1, ZFP82, CXADR, ENSG00000186940, VCF2, OGDHL, EFNB1, KANTR, TMEM201, GPRC5C, CDH26, FAM117A, SLC10A5,
GLS, CFAP161, ANO7, MED8, ENSG00000254949, ADGRF3, RNU4-72P, LOC124900540, SYDE2, TRIM29, Metazoa_SRP, ETFRF1, ENSG00000283138, ENSG00000203761, CCNYL1, STK4-DT, ENSG00000233492, BAZ1A, LINC01124, DOC2A, LOC100130612, VPS41, TCTA, BAX, ENSG00000283245,
TXNL4B, LOC101930276, KNSTRN, ENSG00000241383, DTNA, ENSG00000255045, NKTR, TMEM167B, ZSCAN16-AS1, GLTP, TCL1A, BGLT3, SH2D4B, MYADM, ADRA1A, LINC01097, AL356289.1, LRP4-AS1, CNOT6, MTND4P26, ASPA, CEP295, ZFP91, ENSG00000274396, CDADC1,
TESC, LOC124900520, THAP4, ZNF81, MTCYBP18, NFYC, CASD1, PLAGL1, ENSG00000274149, ENSG00000279166, ENSG00000272921, RMC1, ENSG00000258691, CENPP, FRA10AC1, TSPYL4, CETN2, VN1R13P, DIO2, LOC101927822, ENSG00000223617, DCAF15, ENSG00000269921, POLDIP2, ZNF782,
NRAP, NDST2, DHRS3, SCTR, MCTS1, MYB, TCEANC, RPL11P1, LINC01012, RGS22, RBM17, MYO19, AC003687.1, RNU6-371P, ENSG00000230021, PPP1R7, PUM3, SLC7A2, LIPA, ENSG00000270316, ESF1, STX8, KIF26B, AMOTL2, CLNS1A,
AC018358.1, COL4A3, CFAP36, ENSG00000261242, ATP5MC3, NEAT1, MTRR, INTS6L-AS1, AF015720.1, GTF3A, ENSG00000253605, DYNLT2, DUXAP11, RPL23AP34, MOCS2, GYS1, AP005242.3, ALG6, ENSG00000258120, ENSG00000258790, RBM38, DIP2C, CSAD, H2BC13, ENSG00000267771,
LINC02609, CCDC110, HOXA-AS3, ERAP2, AC104653.2, NUFIP1, ENSG00000271888, MIR1302-4, PCSK2, LOC100422189, SPINT2, EPB41L2, MSANTD2-AS1, RPE, MPHOSPH10, KCNK4, PIGG, ZNF8-ERVK3-1, LINC00458, PPP2R5B, NAA38, ENSG00000215388, GAK, FUCA2, PLS1,
AC002470.1, RNA5SP460, SUPT3H, ENSG00000256310, GTF2A1-AS1, IFI44, POP7, HSPA5, ARAP2-AS1, ABHD8, TCF3, ATG3, RRN3P1, ENSG00000258653, RBCK1, TFF3, CYB5B, NDUFS4, RPL24, SMURF2, BAZ1B, YPEL5, ENSG00000228477, AC008277.1, DBI,
H2BC14, PNLIPRP1, NDUFS5, MIR4282, ALAD, ANKRD42-DT, MTMR9, METRNL, DENND1B, PSMC1, MRPS17, CRYL1, AL139035.1, SPTAN1, NDUFB2, LINC02611, HBP1, MBD1, CASP9, ENSG00000268744, ERBB3, GLI3, SMCHD1, RASEF, POLR2L,
HSDL2, FGD5-AS1, ENSG00000279046, TMEM232, ENSG00000257622, SH3TC2, WDR87BP, IQSEC2, MPV17, AC144521.1, CTDSPL, ENSG00000281126, ENSG00000280485, ENSG00000188280, STAU1, OPHN1, RPL36AP47, THADA, ENSG00000261220, C1GALT1C1L, RAB7A, ZNF697, HIC2, GSTO1, NAP1L3,
PTPN12, TAS2R15P, BDKRB1, TMEM126A, LOC101926964, ORC4, STOML2, GTF2B, CAPSL, AP001267.1, RNU11, SERINC3, PHC3, PRKN, GOLGB1, QKI, LINC02106, AC020658.3, LOC107984643, RN7SKP160, CXCL13, ATP8A1, STARD4, CATSPER2P1, ENSG00000261618,
RPS3AP6, LOC646012, ENSG00000229931, FAM111A, SPDL1, FASTKD2, AC023866.2, GCNT3, HOOK1, KLHL11, AC145207.2, ZFYVE19, DEPDC1-AS1, DENND3, BTRC, FRY, SRP68, AHCYL2, RPL18P4, WDR46, FAM86MP, CEP76, AC127521.1, MIR4482, ETFB,
LINC01687, ENSG00000283485, BICRA-AS2, FAABTP, MRPS18C, PIDD1, ENSG00000227118, ENSG00000257062, CDC45, GATA3-AS1, CARNMT1, OTUD7B, TBC1D31, ENSG00000228265, VIM-AS1, RALGAPA1, PCDHB11, SKIC3, STXBP4, ANKRD27, RNU6-995P, NAPG, AC025271.3, SRSF7, TEAD2,
RBM12B-AS1, ADM, KIF16B, BHLHE22-AS1, MOBP, RASGRP3, PPP6R2, IER5L, RNA5SP162, RN7SL382P, RPL36AP21, IFT20, PROCA1, TTC19, ENSG00000238150, UBL7, SALL4, TACSTD2, AC004594.1, PLEKHA8P1, ENSG00000250522, SIRT6, TUBG1, ATP6V0D1, ENSG00000239911,
FOXO3, ENSG00000279576, AC006566.1, PPT2, RBM12, ATG12, GLE1, MICAL1, CFAP90, ENSG00000212978, SNRPN, PABPC1, PKMYT1, ENSG00000271078, MOCS2-DT, PNKP, FGFBP3, DLX5, SARNP, ENSG00000257558, CDH2, LOC124900516, ENSG00000258271, WDR97, WDR20,
PYROXD2, ARMC5, TRAPPC4, ENSG00000111780, ZNF625, LY6S-AS1, ENSG00000267827, SPAG1, OR4A19P, GSAP, ERBB2, AC093627.7, CDH18, SLC17A4, RNFT1-DT, FARP2, LINC03012, RFXAP, ATF6B, SIRT2, FLT1, RPS11P4, NDUFB11, SULT2B1, PHTF2,
TRAPPC13, DTNB, PPID, NAP1L6P, ZNF791, RNU6-815P, AC108863.2, OSBP2, LINC00513, NDUFA3, ENSG00000271269, UGP2, ZSCAN1, BCAS3, MRPS23, TTC36, RNF24, PMEL, KRTAP10-7, ZBTB5, MASP1, TK2, CAPN7, THUMPD3-AS1, AOPEP,
IGHMBP2, TEX22, CEP97, SEPHS1, PLK3, ESS2, DAD1, NDUFB5P1, ZNF235, TSR2, LINC02175, DEFB108F, COA3, ZNF550, MACF1, HMBS, GLIPR1L2, XPC, OSBP, RSRC2, AC135388.1, FZD1, IMPACT, AL390294.1, ALPK1,
ENSG00000258728, GALNT10, AP005328.1, AD000671.3, COX7A1, KRT8P5, ENSG00000255502, PAIP2B, CACNA2D1, C1S, AC114546.2, TTC39C, RPL21P26, CCBE1, RNU1-73P, AC005920.1, LINC02024, ALKBH6, ENSG00000260497, SVOPL, SETDB1, ELOC, MCTP2, PIH1D1, MIR3074,
CARS2, RTRAF, SMG1P1, RUFY3, RCC1, AC103739.1, TRPM8, AP3S2, SH3RF2, CCSAP, LINC00240, PIK3AP1, MTREX, RRP1, KANSL3, AC087897.2, RNU7-71P, AC109464.1, ZNF43, ANKRD7, MIR3141, PTGS1, ENSG00000264772, NCOA5, MIR4449,
ENSG00000256769, POPDC3, PIGBOS1, NDUFV2, AC069280.1, BLTP1, LYPLAL1, NBR1, KATNAL2, ERCC6L2, CYP24A1, HJV, DMAC2L, APOL3, ENSG00000227971, MIR7-3HG, RPS20, PRKD2, DMC1, ENSG00000258633, LINS1, HMOX2, CAAP1, CTSF, AGAP1-IT1,
ING3, ATF3, TIAL1P1, CCT3, LANCL2, LOC105369911, TDRKH-AS1, PNRC1, PRMT5, ENSG00000273812, PIKFYVE, LOC124900356, NCKAP1, CCDC127, CNTNAP1, ENSG00000237753, TRGJP, TSACC, ENSG00000267135, SMIM26, OSCAR, INO80B, PRPF19, SNORA63, TMEM218,
PPP4R4, AANAT, FAM50A, WSB1, ENSG00000224078, AC008268.1, AL359706.1, RNPEP, EEIG2, PRPS1, PAN2, AC024933.1, MAP3K5, ENSG00000234872, ZNF764, SLC35F2, CPNE4, CCT6A, ENSG00000234604, GASK1B, EFEMP2, RALBP1, TULP3, TK1, RNU1-45P,
PPFIA1, PRIM1, CENPQ, IFT74, ABCF1, DSC2, ASL, LRRC58, LNPK, GNL2, CLTB, FAM199X, HCCS, DDX39A, AC114271.1, LOC100420057, CCDC43, ENSG00000280347, KLF7, OTUD5, ENSG00000270689, ERLIN2, JARID2, FTCDNL1, ENSG00000270549,
DCLK3, CCDC180, AP001999.1, USP3-AS1, ZNF561-AS1, NMRAL1, AL355472.2, LINC00940, CSGALNACT1, PLTP, SLC25A18, AC007998.4, HDGF, AMBRA1, FHAD1, ZNF180, FBH1, NDUFC2, WASHC5, AL121790.2, LINC02401, SLX4, FKBP3, AC097478.2, SRGAP2C,
CCDC93, ENSG00000226247, SCAMP2, FIRRE, KLHL3, PSMC2, CEBPD, CFAP61, ENSG00000225513, RNU6-720P, HIST1H3B, BRAF, ACADM, PDCD10, NES, IMPDH2, AL158817.1, PRAME, FAM227B, WAC, ANAPC11, DUSP23, SLC30A7, MGAT1, WTAP,
CCDC146, PPARA, ENSG00000238190, PDIA3, MANBAL, BTNL9, AC092567.1, HERC1, ESYT3, CRYZ, SLCO5A1-AS1, LOC105374088, AP000911.1, HROB, ENSG00000230184, PSMC3IP, FAM168A, CNNM3, RNF11, HPS4, CEMIP2, TEF, NPRL2, AP1AR, ANAPC15,
LINC01600, CKS2, PSMC1P11, NCBP1, PPP1R14B-AS1, HMGXB4, RNMT, SNHG8, ENSG00000163156, AC008627.1, UGT2B11, RNU6-1190P, COIL, COQ4, NDUFB5, NEK7, AL135878.1, AIMP2, PPFIA2-AS2, CCDC88C, ENSG00000279138, IRAK1BP1, CDC25A, RNF41, RN7SKP192,
GNRH1, CERS4, RAPGEF2, SVBP, MIR4489, IFNG-AS1, SLC24A1, TMEM109, TPTE2, RAPGEF4, AC007922.1, AC027763.2, RBM45, AC130343.2, SPIDR, ENSG00000186493, ENSG00000254553, AC023794.6, TASP1, AKAP6, PCDHGB4, ENSG00000124224, MTSS1, STRIP1, MTLN,
SKIC2, HOXA11, GAREM1, UBE2A, SREK1, ENSG00000272677, FOCAD-AS1, CTBP2, RPL17P29, ENSG00000223734, ENSG00000267340, NR2F1, CTNNA3, AL161421.1, CLN5, TRIM41, INTS12, LINC00237, ENSG00000233966, PLAAT1, ENSG00000214009, MIR5087, CLMAT3, AP003071.3, ARRDC1-AS1,
DNAAF3, ENSG00000276784, RPS7, RSF1, DOK6, RBM14, RNU6-1299P, ABCC5, SENP8, CD274, ABI1, KBTBD11, CFLAR, ENSG00000272894, PLEKHA5, NTN4, SLIRP, ENSG00000253919, AC073050.1, ATP8B1, NSL1, INO80E, DIRC3, PLXNA3, XPNPEP1,
POLI, PAM16, ARIH2, ANKRD23, ZFAND4, BPIFA4P, SH3BGRL3, SEMA6D-AS2, ENSG00000251537, GTF2I, CAB39L, ENSG00000188223, ZFP36L1, MMAB, TBXT, DGKA, RPGRIP1L, RNU5E-6P, SUN2, PRKAB2, RTL9, PIK3R3, S100A8, CHMP7, BEST1,
LRRC74B, ENSG00000232175, CUTC, EVI5L, LINC00907, TGS1, ENSG00000213594, SAMD14, DOP1B, CACYBP, ENSG00000254163, COMMD5, MBNL1, TENM4, SNORA73B, RNA5SP371, ENSG00000228956, SOX5, AL512310.2, AKT1S1, AC009318.2, MIR374A, AL691403.2, FAN1, AKAP5,
ENSG00000253172, SLC13A4, CFAP65-AS1, ENSG00000232044, AL137856.1, AL353708.3, SNRPA, LINC01767, ENSG00000249264, ENSG00000260081, ENSG00000200084, AC090398.1, KDSR, ENSG00000251396, NR6A1, LOC105375341, R3HDM2, AC242426.3, CCL15, ENSG00000231154, SNORD42B, AP000640.1, CWF19L2, PES1, ZNF395,
AL022323.3, TBCB, CDK1, MACO1, CALM3, TMEM106B, TMEM64, MIR4251, LINC01436, DISC1, PSMC2P2, AC104389.2, ENSG00000224367, ITGA7, RNU6-92P, RPL26L1, CNIH2, HOXD10, BDNF, MIR4703, MDP1, NIF3L1, ROS1, EPCAM, AC027601.3,
WDR33, ZZZ3, COA6, ZNF135, AC000123.1, RAB9A, ENSG00000220378, GAPDH, KIF14, ENSG00000279483, FOXP1, GSTA4, FBXO4, SELENOF, ENSG00000274259, AC091180.5, ENSG00000254760, TIMP2, PPP1CC, RPL3, CBLB, RPSAP10, ZNF93, AC008897.3, ENSG00000256098,
DDX49, UPP1, AP4M1, AL354919.1, LYSMD2, MRPS26, AC110800.1, ENSG00000239828, AC005277.1, GALT, HEG1, RNU6-310P, BCDIN3D, IL18R1, LPP, DHRS2, AP001922.6, AC068389.2, BCL7A, ZNF684, NDUFB2-AS1, PCGF3, CEP78, RHPN1-AS1, ABCA11P,
ADD3, ST6GALNAC1, AL139246.5, ATP13A5, SMAD4, RPL34P29, MRTFA, NUDCD1, ENSG00000272694, TAF6L, DHX15, NDUFA11, RNU6-1057P, SAR1B, ENSG00000253618, LINC00662, ENSG00000255819, RBKS, SNRNP70, ENSG00000278992, ARMCX5-GPRASP2, EMP1, AC097372.1, MMP10, FHL1P1,
ENSG00000234816, OR56A5, ENSG00000249849, ENSG00000255899, ADGRE5, ERLEC1, AL161725.2, PRELID3B, NUDT2, COL4A5, SCNN1G, CALD1, GADD45GIP1, DAXX, HNRNPA3, MAP9, ZFAND2A, U2AF1L4, INTS9, ENSG00000266844, CELF6, WBP2, MIR8074, ENSG00000233516, AC243773.2,
LTN1, EIF2AK3, ABHD16A, SULT6B1, USP42, NME2, TPI1P2, CD276, WDR62, MRPS11, ENSG00000259498, KDM1B, VN2R10P, TCF12, NTPCR, C16orf95-DT, MIR1323, AC107241.1, NHLH2, ENSG00000124593, PRH1-PRR4, AP1G2, TSPAN13, JTB, CACNA1A,
ZNF781, SPATA24, KDM8, SNX31, CDKN1B, SIK3, HEXB, GOT1-DT, SNORD38D, SPAG5, NOCT, AC087623.3, ENSG00000278592, TTC17, MIR7849, ENSG00000260131, ENSG00000270619, ZNF736, IARS2, NANS, ERO1A, COX5A, FYTTD1, AC106874.1, RNU6-1109P,
CDC42P1, LINC00457, ENSG00000235020, ENSG00000278013, ENSG00000234690, ENSG00000278144, ENSG00000283352, IRF7, MTND6P21, AC090772.2, CDC14A, CCDC74A, TG, LTO1, SLC39A1, ARX, ZNF283, PLA2G6, NUB1, SCYL1, AP001437.1, RASGEF1B, ENSG00000232912, GLA, ITGA9-AS1,
DAPK2, ENSG00000253952, ZMYM4, FRMD5, RPS10-NUDT3, C2CD2, ADGRL4, HERC4, LINC01635, ZNF671, DPH5, SAXO2, BLOC1S5-TXNDC5, PPP2R5D, ENSG00000232032, Z93403.1, SNRPB, LOC112268032, NEDD8-MDP1, DCAF17, AP3S1, KBTBD12, LINC02202, ALG10, RNU2-5P,
CPED1, CCDC175, TOR3A, DRAP1, GBX2, RPL7L1P1, SCAMP3, LOC105371757, SNORA72, IFT52, SSR3, KLHDC8A, R3HDM2-DT, QRFP, TRNAU1AP, SAMD12, FAM161B, SCPEP1, ATR, AP000697.1, PHF3, HIBADH, CNBD1, COLEC10, ADGRD1,
LOC124900339, CEP170, AC080013.5, UBE3D, ENSG00000254483, AC118755.2, MTCL3, ENSG00000261804, PSENEN, SART1, hsa-mir-423, RPL31P6, CBR4, FOCAD, ADIPOQ, NHLRC1, DPYSL3, AC133106.1, NOTCH1, GRPR, TMPRSS13, AL365436.2, MLLT10, ENSG00000229666, HNRNPUL2-BSCL2,
TNRC6A, ENSG00000227573, MINDY2-DT, AC087277.2, SDC2, EHMT1, MIR618, OR5D13, XDH, ZBTB18, AC098614.1, ZNF121, TIGD6, ENSG00000230617, IGHV3-22, FAM240B, RAPGEFL1, LINC01322, RNU7-159P, FAM218A, MYO5C, MSANTD4, KCNG1, MYH14, MIR300,
ENSG00000235756, CAP1, TNKS2-DT, ENSG00000229970, CRTAM, HSPA6, PEX3, CFAP44, RNF19A, ITGB5, LRRC37A3, RAB2A, RELCH, MIR3650, ENSG00000237517, HERPUD2-AS1, NPAS3, LINC02026, DYSF, ENSG00000234692, IL37, MIR4450, PRP4K, RABEP1, NOP10,
ADGRL1, RCC2, IFT22, AC025811.1, TRAV13-2, PITPNA, ENSG00000235425, ABHD17C, MTND1P5, MAFA, RPLP0P8, AC006159.2, OTOR, STX12, MIR375, MOK, RNU6-1325P, MTHFD2, ERVH48-1, CTTNBP2, FBXO10, MLNR, PDE6C, LINC03107, RPP40,
SRCAP, TMEM97, ADAM10, ENSG00000227515, ACSS3, ENSG00000258924, LINC01549, LOC101927769, TPM1, ZNF574, MON1A, ENSG00000253603, HABP2, LAGE3, WDR12, AC138393.3, LINC00869, RABIF, PCTP, LSM11, EDDM13, SKA1, SNORD60, APLP2, NDUFS6,
ENSG00000265257, NME1, ENSG00000267618, ENSG00000256044, ENSG00000228288, RNU7-99P, ENSG00000260475, NEMP1, SUB1, KCNJ3, CCDC66, C7, ADGB-DT, PRICKLE2-AS1, MAN1C1, TTC12, ENSG00000220804, CFAP70, SLC35A1, ENSG00000253964, TADA2A, CACUL1, CEACAM22P, IPO9-AS1, OR4F15,
P2RY1, IQCH, KDM2A, CDK5RAP1, RORA, AL807740.1, PIGS, ENSG00000280440, ZNF519, ENSG00000265888, MMUT, ANKS1B, BNIP3P31, RELN, TMEM267, CEP131, GSTP1, OIP5-AS1, MTUS1, HELZ, TBC1D12, ERN1, GLIPR1, UBE3A, ENSG00000283263,
RN7SKP202, CDKL1, TXLNG, AC011897.1, PIM1, ENSG00000237194, PARD3B, ADAM2, AC090206.1, MREG, FAM194C, ENSG00000232690, RPS23, COL1A1, FRMD4B, ENSG00000255288, C4orf51, MMRN1, ZNF66, ENSG00000243491, MIR4502, C1GALT1C1, RN7SKP270, PCDHB15, AC090630.1,
PRPF38A, WDR83, ENSG00000202260, ZNF444, ENSG00000267173, AC134043.2, ELOA-AS1, PIF1, RHOBTB3, LINC01730, FAM184A, ADAMTS3, AGXT2, UBXN8, NCAM2, NUP210, HNRNPH1, AL590483.2, HCP5, ENSG00000259867, AC106052.1, AC009511.2, SYNCRIP, ENSG00000279300, SLC8B1,
DNAI1, RRAGB, MPHOSPH9, CHRNA2, ENOX2, BUD23, OTUD6B, NUCB2, ENSG00000214796, AC005482.1, CETN3-AS1, GGNBP2, PPP3CA, DDX54, SLC1A4, ENSG00000235021, ENSG00000271278, AC010776.2, TGIF2, BMI1P1, MRPS31P1, MYNN, TSC22D3, SPATA31G1, LINC00867,
ADAT3, NOS1, OGFRL1, DCK, NPAT, MBTPS2, SKP1, GPHN, NRBF2, PLPP5, USE1, ATP7A, AL138966.2, AC009754.1, ACTL6A, HSD17B7, ENSG00000188459, GNL3L, NUF2, IFT46, ENSG00000229766, TFDP2, CXXC4-AS1, NSMCE2, FABP5P3,
SNORA50C, YOD1, MYL11, AC006026.3, LIN54, ENSG00000270775, RN7SKP273, ENSG00000250244, LIN9, DACT3, MAP4K4, ZWINT, TRMT61A, MIR4446, AC099509.2, ENSG00000257303, BMI1, REL, BOD1L1, MUS81, NIPSNAP1, LOC124900453, ENSG00000239969, RCAN1, ZNF229,
APTX, UBE2S, DUSP22, ENSG00000227893, CDR2-DT, RPAIN, ENSG00000256664, OR13A1, MAP3K3, DEGS2, JUP, RNU6-1289P, KIAA0232, ENSG00000228327, EML2, MED11, MTND3P4, JHY, GSK3B-DT, LINC03095, PHC1, ZNF713, ENSG00000213904, ENSG00000233661, HDAC4,
AL008638.4, GMDS, HAGH, ENSG00000248763, DBT, CANT1, ENSG00000251325, STEAP2-AS1, ADGRG6, ZNF34, AC019254.1, P4HB, MALRD1, LOC124903074, LRRC56, IFTAP, JADE1, ZBTB35, UGT2B10, GPATCH8, ARL13B, IKZF5, ENSG00000264300, LMLN, SNX15,
MPZL1, ZNF740, PTPRZ1, POU2F3, ENSG00000241411, GREB1, CCDC198, CEP350, ENSG00000253434, RN7SKP287, SYAP1, HNRNPF, ENSG00000227009, MAP2K5, ENSG00000237331, DUSP6, DNASE2B, PLAA, GNL3, MACROD2, MOSPD2, TMEM248, KANK1, DUS3L, DHRS13,
ADPGK, TRGV11, AL442638.1, ATL2, RNU6-776P, PJVK, ENSG00000196295, LINC02987, NUDT14, COMMD3-BMI1, DEAF1, WIPI1, ELAVL4, ENSG00000276185, ENTPD8, SDK2-AS1, TMEM177, ECPAS, NAA80, KLB, C2orf92, AC005520.5, POLR2B, AP1G1, MTFR1L,
MCPH1, LINC01608, AP1M1, ATP5MF-PTCD1, SS18L2, TUBB4B, ENSG00000254233, ENSG00000181222, CASP2, MRPS33, EIF4EBP3, LINC02108, ENSG00000063587, AC006116.6, ENSG00000278966, ENSG00000253330, DCAF8, MRPL4, LIPT1, MRE11, ENSG00000132204, RNF32-DT, AURKB, SNHG21, ENSG00000234678,
ENSG00000263884, ATRN, INIP, ENSG00000244573, NEK10, SNORD1C, DCAKD, ENSG00000278050, CYSLTR1, CYP2W1, MEF2C, AC026470.2, KLF10, PLPBP, RNU5E-7P, PCNX2, AC040914.1, ENSG00000267059, PITPNM3, GDI1, ENSG00000279329, WWC2, ENSG00000279628, AL512604.3, ZNF169,
EXOSC8, NUP98, AC020659.2, GPR108, ENSG00000267530, AC108488.1, AL359764.1, NSRP1, BLVRB, AC007879.1, ZBTB49, LCOR, AF233439.2, ENSG00000269038, RHOF, AL355297.2, ZNF540, KCNJ5, CYP27C1, ENSG00000231310, ARB2A, HAVCR1, ZNF708, MIA2, MIR6068,
AGPS, ENSG00000271494, ALMS1, TMEM125, SCYL3, MFSD2A, MRPS22, RPS6KA6, ZFAS1, PASK, AP002892.2, NDUFA3P2, RNA5SP347, ADAMTS17, ERCC5, LOC124900425, FAM135B, TUSC3, NPEPPS, DTX4, CEACAM20, SLC60A1, PDCD1, AC092954.2, DCAF5,
LOC101927839, AC106744.2, SNORD46, RNA5SP38, WDR35, LOC105372480, CDH1, CD164L2, RNF13, MIR5694, FHOD3, SSR4, SEPTIN4-AS1, IGFBP5, CNOT4, PWWP2A, PROM1, AC083836.1, SMCR8, FA2H, ZNF432, CHN2, BICRAL, ENSG00000256627, E2F6,
ENSG00000196656, DNAAF11, GGACT, CSRP1, OR2J4P, PHLDB3, PNKD, CPS1, ANKRD40CL, LINC02912, ENAM, METTL2B, GPR171, TIMM17A, COCH-AS1, KIAA1143, ENSG00000250247, SLC6A11, FADS1, ARFIP2, MAP2, LINC02018, OR51E1, ALPL, ENSG00000179277,
KCNK1, LINC00466, SETD5, ZFPL1, ENSG00000267745, SLC38A2, TMEM223, ENSG00000238290, MEGF8, LINC01805, GPALPP1, SLC4A4, RNU5D-1, KDM3B, MID1, SEC61A1, AGAP11, ALCAM, ENSG00000186369, ETFDH, FAM76B, RPL30P3, CPVL-AS2, NEPRO-AS1, POLR3G,
AC105219.2, MTND6P18, CEP20, HDAC4-AS1, MIR5188, ENSG00000250750, EML1, TRAV38-2DV8, ECH1, CIRBP, BCAT1, KIFC2, SAP18, AC104640.1, SIX3-AS1, SERINC4, ENO3, ENSG00000119812, LSM4, POLR1A, ZNF449, PRKCA, AC124067.4, MTFR2, COPZ1,
ATP2C1, DLAT, ENSG00000230997, ENSG00000235698, LINC01806, ZFYVE21, ENSG00000228340, AL121790.1, VDAC1, SNU13, ENSG00000236021, CHMP3, APTR, RNF103, ENSG00000230295, ENSG00000258285, MCM3, CYP3A5, ATP6V1C1, SRGAP3, ENSG00000244239, GPX2, MORC3, THSD7A, F11,
DDIT4, MOGAT2, PIGK, PCNX1, NUP188, SETBP1, GOLIM4, AL357314.1, BPNT1, AL139807.1, RABGAP1L, ATL3, ZNRD2, MDN1, PRPF39, CIBAR1-DT, LINC02055, VNN3P, AC008083.3, SGMS1, RAD54L, ZNF234, ZCCHC24, FAM209A, AC099687.1,
ENSG00000258427, ENSG00000237863, LINC01739, LOC105372295, MED14, MAPK8, OR4A15, ZNF415, FRG1-DT, MRPL22, ENSG00000270954, ENSG00000225642, SLC20A2, FAAH2, CEBPB, RPL3P11, MIX23, PRCC, BTG3-AS1, NME2P2, ENSG00000232687, DEFB108B, SLC44A4, CWC25, RN7SL51P,
ENSG00000227398, C1QTNF1, HOPX, RPA1, MBP, AC022784.3, EXOC3, AC074032.1, RCAN3, UCHL1, SMIM29-AS1, HS6ST1, DNAJC11, ENSG00000255823, WDR64, TRIP12, CCDC34, ALDH2, LMBR1, ZNF608, ZC4H2, MEMO1P4, TRAF4, DIRAS2, ABCE1,
GATA6-AS1, MARCHF4, TBC1D19, RNU7-116P, AC020910.5, AC011287.2, AL135905.1, P3H1, UBA6, ANKH, RPL10P11, ZNF816-ZNF321P, PRKRIP1, MTND4LP14, KAT2B, PRMT6, SRSF4, ENSG00000250914, TBPL1, AURKC, MAP3K11, HOXB3, TBR1, LUZP1, SENP7,
AC009088.3, ENSG00000270562, AL117341.1, ENY2, RSAD2, ENSG00000267404, CNOT1, SMU1, TAF9, CCDC126, DHFR, ZBTB11, LCMT1, MAT2B, SLC4A10, PSPC1, DOCK9, LOC100506235, TARDBPP2, RAD51AP1, LINC00613, AL162274.1, SUGP1, SLC22A9, ENSG00000223396,
RUSC1-AS1, ZNF324, ENSG00000217408, HELB, CFTR, CAPZB, MYO10, BTBD1, PLEKHH3, SHLD3, MYO1C, OSCP1, TXNL4A, FZD10-AS1, HSPB1, ENSG00000231648, ARHGAP21, SELENOH, XRCC5, ENSG00000276706, CCNQ, RNU6-826P, TEX9, ENSG00000277460, CA13,
AC231533.1, TMEM238L, NPAS1, ZBED3-AS1, RFPL3S, LOC100422287, CTH, PDLIM5, ZFYVE27, ENSG00000225549, AC092435.1, RNA5SP512, AL139254.1, KLHDC10, MAML2, SUFU, ENSG00000227363, RABEPK, EGLN2, ENSG00000277782, CROCCP2, AC125494.1, FAM114A2, ADH5, ZNF408,
MMP28, N4BP3, FAM229B, GIPC1, TRMO, HDAC6, ACAD9, C9orf78, H2AC11, ENSG00000274197, AC127496.4, GTF2H1, AC079305.1, RAB11FIP5, NDUFAF5, CARD8-AS1, ENSG00000219870, OR52Z1, COX10, PTGES2-DT, NDUFV1, PPP1R15A, CORO1B, ENSG00000259235, BUD13-DT,
SCD, PAQR9-AS1, GYG1, BNIP3P46, ZNF474-AS1, RIPK4, ENSG00000250629, SNAP91, AP001094.2, ENSG00000267396, RPS3AP28, POLR2G, AC012513.1, LOC105371773, ABHD12, H2BC3, ENSG00000229400, SLPI, S100A11P9, CEP70, CENPK, ENSG00000267594, TM2D1, ZNF75D, C1GALT1,
AC090150.2, COQ10B, ENSG00000235386, NKX6-1, NABP1, ATXN3, IFNAR1, VPS4B, PUM2, TPK1, SH2D3C, BET1L, ENSG00000235141, PDE1C, TPMTP4, RPL7AP39, ODF2, KIAA0586, HOXC5, MARCHF10, UPF2, RNU4-91P, RNF31, RGMB-AS1, AC011287.1,
SHANK2, ENSG00000215221, POLK, TECPR1, SEC24D, SNORD43, PRMT1, PHAX, RAB18, RN7SKP7, ARMC3, NPM1P23, ISOC2, SNRPB2, PXYLP1, PSMB1, TMCC1, LRRIQ1, KPNB1, MORN3, RNF216P1, NFU1, AP000534.1, CSN1S2AP, ENSG00000186301

Factor: HOXB13 (homeobox B13)
